Organism: Saccharomyces cerevisiae S288C
Source: Alliance of Genome Resources disease annotations
Evidence codes: IEA electronic annotation

Associated genes (1):
- ERG24 (delta(14)-sterol reductase): implicated via orthology, IEA based on LBR (Hsa), Lbr (Mmu); IEA based on LBR (Hsa)

Disease: Pelger-Huet anomaly
A hematopoietic system disease characterized by white blood cells with unusually shaped nuclei that has material basis in heterozygous mutation in LBR on chromosome 1q42.12.
Identifier: DOID:9631
Synonyms: ovoid neutrophil nuclei, developmental delay, epilepsy and skeletal abnormalities; Pelger-Huet nuclear anomaly; Pelger-Huët anomaly; Pelger-Huët nuclear anomaly; PHA; pseudo Pelger-Huet anomaly
Parent terms: is a autosomal dominant disease; is a leukocyte disease
